# central nervous system myelin maintenance

Organism: Sus scrofa
Source: Gene Ontology annotations
Aspect: biological process
Evidence codes: IBA biological aspect of ancestor; IEA electronic annotation

The process in which the structure and material content of mature central nervous system myelin is kept in a functional state.

Genes annotated directly (2):
- FA2H (fatty acid 2-hydroxylase): involved in, IBA
- CLU (clusterin): involved in, IEA

Identifier: GO:0032286
Synonyms: central nervous system myelin sheath maintenance; myelin maintenance in central nervous system
Parent terms: is a myelin maintenance; part of central nervous system myelination
